exonucleolytic trimming to generate mature 3'-end of 5.8S rRNA from tricistronic rRNA transcript (SSU-rRNA, 5.8S rRNA, LSU-rRNA) (GO:0000467)
Homo sapiens, miEAA, GO Annotations indirect mature

microRNAs (177):
hsa-miR-1-3p, hsa-miR-10a-5p, hsa-miR-10b-5p, hsa-miR-1207-5p, hsa-miR-1238-5p, hsa-miR-1257, hsa-miR-1262, hsa-miR-1271-3p, hsa-miR-1271-5p, hsa-miR-1273h-5p, hsa-miR-1276, hsa-miR-1277-5p, hsa-miR-1281, hsa-miR-1285-3p, hsa-miR-1304-3p, hsa-miR-1307-3p, hsa-miR-136-5p, hsa-miR-149-3p, hsa-miR-155-5p, hsa-miR-182-5p, hsa-miR-1827, hsa-miR-186-5p, hsa-miR-1910-3p, hsa-miR-193b-3p, hsa-miR-194-3p,
hsa-miR-196a-3p, hsa-miR-203b-3p, hsa-miR-206, hsa-miR-208a-3p, hsa-miR-20a-3p, hsa-miR-214-5p, hsa-miR-219b-3p, hsa-miR-221-5p, hsa-miR-222-3p, hsa-miR-24-3p, hsa-miR-26b-5p, hsa-miR-302f, hsa-miR-30a-3p, hsa-miR-30a-5p, hsa-miR-30b-3p, hsa-miR-30c-1-3p, hsa-miR-30c-2-3p, hsa-miR-30c-5p, hsa-miR-3120-5p, hsa-miR-3174, hsa-miR-3187-5p, hsa-miR-3188, hsa-miR-3190-3p, hsa-miR-339-5p, hsa-miR-3611,
hsa-miR-3646, hsa-miR-3664-5p, hsa-miR-3689a-3p, hsa-miR-3689b-3p, hsa-miR-3689c, hsa-miR-371a-5p, hsa-miR-371b-5p, hsa-miR-372-5p, hsa-miR-373-5p, hsa-miR-378g, hsa-miR-382-5p, hsa-miR-383-3p, hsa-miR-3929, hsa-miR-4252, hsa-miR-4284, hsa-miR-4312, hsa-miR-4320, hsa-miR-4421, hsa-miR-4433a-3p, hsa-miR-4437, hsa-miR-4478, hsa-miR-4480, hsa-miR-4481, hsa-miR-4485-5p, hsa-miR-4537,
hsa-miR-455-3p, hsa-miR-4638-5p, hsa-miR-4645-3p, hsa-miR-4649-3p, hsa-miR-4674, hsa-miR-4695-3p, hsa-miR-4701-3p, hsa-miR-4724-3p, hsa-miR-4725-5p, hsa-miR-4728-5p, hsa-miR-4736, hsa-miR-4745-5p, hsa-miR-4747-5p, hsa-miR-4758-5p, hsa-miR-4763-3p, hsa-miR-4768-3p, hsa-miR-4772-3p, hsa-miR-4786-5p, hsa-miR-4797-5p, hsa-miR-484, hsa-miR-485-5p, hsa-miR-508-5p, hsa-miR-5094, hsa-miR-515-5p, hsa-miR-5189-5p,
hsa-miR-5193, hsa-miR-5196-5p, hsa-miR-519e-5p, hsa-miR-541-5p, hsa-miR-542-3p, hsa-miR-544a, hsa-miR-548ae-3p, hsa-miR-548ah-3p, hsa-miR-548aj-3p, hsa-miR-548am-3p, hsa-miR-548aq-3p, hsa-miR-548j-3p, hsa-miR-548p, hsa-miR-548x-3p, hsa-miR-550a-3-5p, hsa-miR-550a-5p, hsa-miR-5586-3p, hsa-miR-564, hsa-miR-5680, hsa-miR-5690, hsa-miR-5693, hsa-miR-5699-3p, hsa-miR-6070, hsa-miR-6077, hsa-miR-612,
hsa-miR-6128, hsa-miR-613, hsa-miR-616-5p, hsa-miR-6499-3p, hsa-miR-6507-5p, hsa-miR-6511a-5p, hsa-miR-6512-3p, hsa-miR-6514-3p, hsa-miR-6516-5p, hsa-miR-661, hsa-miR-665, hsa-miR-6720-5p, hsa-miR-6736-5p, hsa-miR-6738-3p, hsa-miR-6741-3p, hsa-miR-6742-3p, hsa-miR-6746-5p, hsa-miR-6767-3p, hsa-miR-6771-5p, hsa-miR-6776-5p, hsa-miR-6779-5p, hsa-miR-6780a-5p, hsa-miR-6785-5p, hsa-miR-6787-3p, hsa-miR-6788-5p,
hsa-miR-6791-3p, hsa-miR-6799-5p, hsa-miR-6811-3p, hsa-miR-6829-3p, hsa-miR-6849-3p, hsa-miR-6860, hsa-miR-6868-5p, hsa-miR-6883-5p, hsa-miR-6884-5p, hsa-miR-6888-3p, hsa-miR-6890-3p, hsa-miR-7-5p, hsa-miR-7106-5p, hsa-miR-7150, hsa-miR-7151-3p, hsa-miR-7160-5p, hsa-miR-759, hsa-miR-766-3p, hsa-miR-769-5p, hsa-miR-7705, hsa-miR-7977, hsa-miR-8073, hsa-miR-887-5p, hsa-miR-890, hsa-miR-891a-3p,
hsa-miR-939-3p, hsa-miR-96-5p
